dental pulp stones
Mus musculus, Mouse Genome Informatics, Mammalian Phenotype annotations of single-gene genotypes

nodular, calcified masses appearing in either or both the coronal and root portion of the pulp organ in teeth

Identifier: MP:0030491
Synonyms: dental pulp calcification; pulp denticles; pulp endoliths; pulp stones; pulpoliths
Parent terms: is a abnormal dental pulp morphology

Genes whose perturbation gives this phenotype (1):
- Wnt10a (WNT family member 10A): Wnt10a<tm1.1(KOMP)Vlcg>/Wnt10a<tm1.1(KOMP)Vlcg> PMID:25629078
